# MKN28

Organism: Homo sapiens
Source: Harmonizome dataset DepMap CRISPR Gene Dependency
Set type: cell line
Association: gene-cell line associations by sensitivity of cell line to gene knockdown
Measurement: relative cell proliferation

Well differentiated human gastric adenocarcinoma cell line. (Experimental Factor Ontology, EFO_0002831)

Genes (727):
ACTRT2, FSD1L, SLC2A7, CCDC27, P4HA1, ODF2, KHDRBS3, TTC34, H6PD, CDH16, LRRC47, MS4A2, PLCH2, HK1, RASA2, DKK4, SEC24C, TNFSF11, P2RX6, RERE, CAMTA1, PARK7, VRK2, DEFB123, ERI2,
PER3, RECK, KCNAB2, ZNF230, DFFB, FBXL5, NR2F2, HSPBAP1, PMS1, TMEM232, DTWD1, DAPL1, TP73, PRDM16, MFN1, LBP, PRKCZ, PLA2G7, HIGD1A, DNAAF11, CA6, SYNJ2BP, AIFM3, GJA10, ZBTB41,
ICOS, HIC2, ZNF132, MORN1, LBHD1, AGPAT5, STYX, ZNF74, MORC1, BPIFA2, CSTA, KDF1, CEP162, CYTIP, CEP104, TPRG1L, TNFRSF9, IMMP1L, AK1, CHD5, TMEM234, DSG4, PCDHB14, EFEMP2, PALD1,
TMEM52, VDAC3, MTRES1, GPD1L, ZNF625, GCSAM, SLC20A2, ZSCAN23, PHF13, CLOCK, DEFA4, PRG3, CCL17, CAMTA2, CYP39A1, ADCY4, ARL1, ADK, GPR153, PIWIL3, SLC7A4, ZNF624, RNLS, XKR3, MEGF6,
AGBL3, ZFP90, MCU, NPHP4, NIT2, FBXO10, RABGAP1, NKTR, CRYBA1, MLC1, POLB, TM6SF2, SMIM19, GNAI3, EEF1AKMT1, FGG, CES2, CMAS, SYT11, MOGAT3, EFHC2, ALDH4A1, STPG4, LSM1, ODF2L,
PEX10, RUNDC3A, TMCO5A, HCK, AP3M2, OAZ2, NBR1, HES5, TRIM31, TIGD3, ZNF682, CBX3, MPI, CST8, CYTH1, PLA2G12A, KLHL22, IL17RA, CCDC182, COPRS, MAN2B1, ZBTB25, CALML6, MEAK7, DEPDC1B,
GDPD2, SPG7, PHF20, BCL7C, MMEL1, OC90, UROS, ZNF283, CFAP57, DCDC2B, LZTR1, ARGFX, SLC39A2, ARB2A, AAR2, TXNRD2, LRRC36, TEKT2, GPR63, DZANK1, CFAP36, MINDY3, NFATC3, OLFM2, F9,
ACY3, IL18R1, FAM111A, DMAC2, CEACAM4, POLD4, MS4A12, SLC35C1, ZNF600, ANKRD46, SMIM1, SFTPA1, PLPP1, ATOSB, MUSK, SEL1L, CYP4A11, PIPOX, ZNF679, LZTFL1, MUC1, FLOT2, ME2, ZNF200, TEX35,
TMT1A, KBTBD4, GNB1, KAZN, NDRG1, SMARCC1, ALPL, CSNK2A1, KITLG, EPB41, HTR4, REEP3, PLXNB3, PACS1, CHRNA6, FKBP5, KRT28, RPTN, SHLD1, TFG, COL6A6, SGCB, SH3GLB1, MCM9, SAMTOR,
GABRA6, ASCC1, UNC119, ARHGEF16, EMP1, LYRM2, ARL6, C16orf90, NAA38, POMK, PDPR, CNIH2, PGLYRP1, SH2D1B, PCDHB11, RTN4R, HEMK1, KHDRBS1, IDI1, TSSK2, KIF17, CXorf38, LANCL1, CCIN, VDAC2,
MEIOC, USB1, DDX50, MGLL, CCR2, MPDU1, SLC25A18, SMAD2, PARD6B, PANK4, ZNF563, ARL4A, GP1BB, KRT12, RNF38, WDR44, LIPF, ADGRG7, TEX47, MAPK6, DCP2, STX17, ARMH1, RBPJL, PLEKHH3,
CCDC38, NEK2, ACOT7, P2RY12, MAGEB5, KIF21A, DPPA4, RGN, SYNC, ELAPOR2, CKLF, ANKS4B, DCAF10, HCCS, ZNF683, THAP7, ZNF560, CIMIP6, CLINT1, RTN4IP1, SEC23B, ZNF233, GLIPR1, DEFB125, FKBPL,
SV2A, CCDC124, KCNB1, DDX17, RSRC2, SERPINB1, CEP350, IFT20, ACSL5, SRC, CLPB, NR0B2, POTED, RASSF3, ZNF430, CHST8, RUSC2, ZNF714, ASH1L, LIPN, PPM1J, DPM1, NANP, ALKBH3, TNFSF13,
SCAND1, CD180, NDFIP1, AGL, VWC2L, NXPE3, LHX4, AQP9, CD1C, CEP83, VPS50, SLC29A2, TSSK3, ZNF222, GABRB3, ST3GAL6, WDR87, IQCB1, ZNF273, LGALS9, CIP2A, GABRD, ARL11, EXTL2, OSBPL2,
TOB1, PCDHA8, SMPD3, PDZD9, ZNF684, ZDHHC15, DEFB118, TFEB, ECSIT, SULT1E1, ANKMY2, TTC5, GJB2, ENPP5, ANKRD1, GCDH, DDI2, COA4, ACAD9, MTRF1, PLEKHJ1, H2BC17, CCDC25, RGS13, TSGA10,
PLA2G3, C18orf32, TDRD6, RHBDL3, CTPS2, CREBBP, FAAP20, TMPRSS7, TP53BP2, SKI, SPAG16, TOMM70, NDUFA9, ARMH2, EMC2, FAM228A, STAC3, BOLA3, PLAAT2, DHRS1, SMAP2, RAD23A, ADGRL1, DNAJC19, LIN9,
EEIG1, UVRAG, PLCXD2, WASF2, TSC1, SLFN12L, HNRNPH3, MRPS33, NDUFB2, MPPED2, KCNU1, HROB, ZNF433, FBXO11, ETV4, STEEP1, DNAJB7, NDUFS7, CYB5R4, AZI2, COX19, DHCR7, IFI30, HES3, ZNF641,
ZNF181, ZNF569, DCLRE1C, ZNF418, MPEG1, ATP12A, ATP8B2, CHST10, CTSK, NRDC, ESD, ZNF208, ZBTB6, SACK1C, HDHD5, PNRC2, PRDX3, AP4S1, ICMT, SLC2A5, LYPD4, PPP2R2A, TSC2, ANGPTL8, TMEM171,
EDC4, ZNF736, NDUFA3, LUZP2, FAAP24, ITGB3, POLR3GL, TFPI, RAG1, CD80, VPS36, SEC22A, DHX40, MATR3, NYNRIN, CTNNB1, NDUFV2, AMY2A, EDEM2, CNP, ZNF620, PHF2, SRRM5, DNAJC30, WDTC1,
CCDC80, ARL13B, NDUFA1, PHF20L1, MARK2, CWH43, SELENOK, PROS1, FDX1, SCAF11, YME1L1, UBE2T, SESN2, MRPL44, MIX23, TAS2R20, PDP2, KCNA10, CIBAR2, KRTAP19-6, FOXS1, BOD1L1, HNF1B, MANEA, MIMS1,
PRDX1, CFAP92, ATAD5, CNIH1, ZNF205, SSBP4, GLYAT, MRGPRX3, MYCBP, RAB5IF, QTRT1, ARFGEF1, BCL2L13, NDUFS6, CCR5, NFU1, MTO1, ZNF585A, NUP37, LDHC, ZC3H10, SETD2, CACNB1, CEACAM7, CDH1,
ZNF19, DNAJB6, TAS2R16, GGTLC1, SPINK4, TMEM242, RIMOC1, ADAM23, SLC22A9, B3GNT7, ZNF75A, RAB43, PCSK1, ZNF674, BET1, TAF3, PRKAG1, PCBD2, TMEM80, ALG9, S100A4, TLR7, SACK1D, ZDHHC8, CYLD,
SLFN14, PRODH, SP7, SDR16C5, TAS2R30, NOMO2, PIK3R4, UBE2K, ETV3L, SATL1, IER3IP1, ASCC3, PRELID2, FUBP1, EFNA4, CLPP, FASTKD5, GDI1, CDCA2, REV3L, ADCK1, MOB1A, SOS2, ZDHHC13, MIEF1,
SEL1L2, TNRC6A, OVGP1, MTNAP1, LRRC49, ZNF420, FABP3, REM2, CEP250, PANK1, EXOC4, SHLD2, ZBED2, RETREG3, HOOK3, NEUROD2, MMGT1, RAD9B, WBP4, ADAM11, RRP36, MCPH1, ZNF653, COX10, GPBP1,
ADAMTS3, GFM2, NDUFS4, OTUD4, GPR3, KLHL12, G6PC3, TLCD1, LIN28A, ZFX, DLD, NT5C3B, MRPL11, TNP1, PSG1, NDUFS3, USP4, TCEA3, COQ7, DDX60, IMPG1, TMEM167A, PITHD1, SPMIP5, PTGES3,
STX1A, RBL1, AUH, SYCP2L, AVPR2, SLC30A9, YAP1, ZBTB5, FRMPD1, USP18, SLX9, PCDHA4, ARPIN, AFAP1, LDHA, RNASE2, CPAP, ARHGEF25, C18ORF21, SLC38A6, TMEM45A, N4BP2L1, STRIP1, HAX1, GUCY2C,
NPHP1, CREBL2, GPATCH1, NDUFV1, EIF2A, CSNK2A2, IGF1R, WRAP73, TMBIM6, OAT, RAB18, ATP13A1, ARPC2, NDUFC1, BLTP2, ZNRD2, CD53, NDUFAF7, THAP3, SUGP2, GSDMC, NECAB2, SLC7A5, CLK2, CCL1,
GBE1, ACCSL, FANCM, CYFIP1, SLC32A1, NAPB, FOXM1, ZNF404, NDUFB11, ISCA1, TMEM47, NAA35, KIDINS220, ZNF808, COG2, CNPY2, TXNDC16, GPR61, CHD2, GPD1, ACO1, TSHB, MPP3, RCE1, AGO1,
CACNG6, UNC45B, ZNF665, SLIRP, GPALPP1, PPP3R2, FOXQ1, STH, RHOT1, CLCF1, PLEKHM3, DCPH1, ANKRA2, ZPBP2, PKN2, KLHDC2, ZNF546, ECI2, PRKCI, MSH2, TLR10, MALSU1, HIGD2A, NUP35, TRMT10C,
MAGEB1, DPM2

Link: https://depmap.org/portal/cell_line/ACH-002161
